Organism: Homo sapiens
Source: GenCC gene-disease validity submissions

Genes (1):
- STN1 (STN1 subunit of CST complex): moderate (autosomal recessive, Ambry Genetics); moderate (autosomal recessive, Genomics England PanelApp); strong (autosomal recessive, PanelApp Australia) PMID:27432940 PMID:32627942; strong (autosomal recessive, G2P) PMID:27432940 PMID:34110109; 1 more

Disease: cerebroretinal microangiopathy with calcifications and cysts 2
Identifier: MONDO:0015026
